Gene list: PMC9538974-JCB 202111137 TableS3.xlsx-AD16 EX527 Up Genes GO BP-Unnamed 102
Species: Homo sapiens
Database: Enrichr library Rummagene signatures
Study: PMC9538974
Set type: gene sets mined from supplementary tables of open-access papers
Resource: https://rummagene.com/

Labelled up (19):
CA2, CHD3, CNTNAP1, CRAT, DACT1, DVL2, HTT, KCNJ15, KCNS3, LRP5, MALT1, MEGF10, MTSS1, NANOS1, NRP2, RRAGD, SCG2, THRA, USO1
